BL175 (MDM2)
Homo sapiens, Harmonizome dataset NURSA Protein Complexes

Set type: protein complex
Association: protein-protein complex associations by identification of protein in complex recovered using IP-MS
Measurement: protein complex by immuno-precipitation followed by mass spectrometry

Genes (51):
AHSG AKAP9 ANXA4 ASNSD1 ASPH ATP5F1B ATP5F1C C3 CASP14 CCAR1 CCDC88A CNP CSTA DIAPH1 DSG1 DSP EEA1 FGA FLG2 GANAB GAPDH GLUD1 HACL1 HRNR HSD17B4
HSP90AA1 HSP90AB1 HSP90B1 HSPA5 HSPA6 HSPA8 HSPD1 HYOU1 ITIH2 JUP LYZ MTTP P4HA1 P4HB PDIA4 PDIA6 PHB2 POLR3G PRKAR2A RPL23A RPS27A RPS8 S100A9 TUBB TUBB4B
ZNF276
